absent enamel
Mus musculus (genes given as human orthologs), Harmonizome dataset MPO Gene-Phenotype Associations

absence of the hard outer coating of the exposed portion of the tooth (Mammalian Phenotype Ontology, MP_0003404)

Link: http://www.informatics.jax.org/searches/Phat.cgi?id=MP:0003404
Set type: phenotype
Association: gene-phenotype associations from phenotyping studies of knockout mice
Measurement: association by various assays depending on phenotype

Genes (7):
FAM20C, SP6, FAM20A, AMBN, ENAM, PAX9, SP3
